GOBP_REGULATION_OF_REGULATORY_T_CELL_DIFFERENTIATION
Mus musculus, MSigDB 2026.2.Mm, GO biological process

regulation of regulatory T cell differentiation

Exact source: GO:0045589

Members (39):
- 4930438A08Rik (RIKEN cDNA 4930438A08 gene)
- Ambra1 (autophagy/beclin 1 regulator 1)
- Bcl6 (B cell leukemia/lymphoma 6)
- Btn2a2 (butyrophilin, subfamily 2, member A2)
- Carmil2 (capping protein regulator and myosin 1 linker 2)
- Cd28 (CD28 antigen)
- Cd44 (CD44 antigen)
- Cd46 (CD46 antigen, complement regulatory protein)
- Ctla2a (cytotoxic T lymphocyte-associated protein 2 alpha)
- Ctla4 (cytotoxic T-lymphocyte-associated protein 4)
- Dicer1 (dicer 1, ribonuclease type III)
- Drosha (drosha, ribonuclease type III)
- Dusp10 (dual specificity phosphatase 10)
- Fanca (Fanconi anemia, complementation group A)
- Fancd2 (Fanconi anemia, complementation group D2)
- Foxo3 (forkhead box O3)
- Foxp3 (forkhead box P3)
- Gimap3 (GTPase, IMAP family member 3)
- Gimap5 (GTPase, IMAP family member 5)
- Hspb1 (heat shock protein family B (small) member 1)
- Il2 (interleukin 2)
- Il2rg (interleukin 2 receptor, gamma chain)
- Il4i1 (interleukin 4 induced 1)
- Irf1 (interferon regulatory factor 1)
- Kat2a (K(lysine) acetyltransferase 2A)
- Kat5 (K(lysine) acetyltransferase 5)
- Kcnk18 (potassium channel, subfamily K, member 18)
- Klhl25 (kelch-like 25)
- Lag3 (lymphocyte-activation gene 3)
- Lao1 (L-amino acid oxidase 1)
- Lck (lck proto-oncogene, Src family tyrosine kinase)
- Lgals9 (lectin, galactose binding, soluble 9)
- Mdk (midkine)
- Sh2b3 (SH2B adaptor protein 3)
- Socs1 (suppressor of cytokine signaling 1)
- Sox12 (SRY (sex determining region Y)-box 12)
- Tgfb1 (transforming growth factor, beta 1)
- Tnfsf4 (tumor necrosis factor (ligand) superfamily, member 4)
- Vsir (V-set immunoregulatory receptor)
